Organism: Homo sapiens
Source: Enrichr library Enrichr Submissions TF-Gene Coocurrence
Set type: genes that most often occur with a transcription factor in gene lists submitted by users
Resource: http://amp.pharm.mssm.edu/Enrichr

Genes (299):
ABCA1, ABCA3, ABCB1, ABCC8, ACE, ACHE, ADGRB2, ADM, ADORA1, AHNAK, ALCAM, ALDH1A1, ALDOC, ANGPTL4, ANK1, APOE, ARC, ARHGDIG, ATF3, ATP1B2, ATP2A3, AURKB, BCAM, BHLHE40, BNIP3,
BTG2, C3, CA2, CA4, CACNA1A, CACNA1G, CACNA1H, CADPS2, CAMK2B, CAMK2N1, CCN2, CCN3, CCND1, CCND2, CD9, CDKN1A, CELSR1, CHD6, CHEK2, CHST1, CKB, CLU, COCH, COL18A1, COL1A1,
COL4A1, COL4A2, COL5A1, COL6A1, COL6A2, COLEC11, CORO2A, CPA4, CPAMD8, CPNE5, CRIP2, CRYAB, CSTB, CTXN1, CX3CL1, CXCL10, CXCL12, CYP1B1, CYP26B1, DBP, DDIT4, DDIT4L, DDN, DDR2, DHRS3,
DKK3, DLC1, DMKN, DPYSL2, DUSP1, DUSP4, DUSP6, EEF1A2, EFHD1, EFNA2, EGLN3, EGR1, EGR2, EGR3, ENO2, ENPP2, EPHX1, EXTL1, F3, FAAH, FADS1, FAM107A, FANCA, FBLN5, FCGRT,
FCHO1, FGFR3, FLNB, FMO4, FN1, FOS, FOSB, FRZB, FST, FSTL3, FZD9, GADD45B, GADD45G, GAS6, GASK1B, GDF15, GNG7, GPX3, GRIN1, GSN, HECA, HHAT, HLF, HMOX1, HOOK1,
HOOK2, HR, HSPB1, HTRA1, ID1, ID3, IDUA, IER3, IGF2, IGFBP2, IGFBP3, IGFBP4, IGFBP5, IGFBP6, INF2, ISLR, ITM2C, ITPKA, ITPR1, JAG2, JUN, JUNB, KCNIP2, KCNK1, KIF1A,
KIF5C, KIFC2, KLF15, KLF4, LAMA5, LAMC2, LGALS3, LGALSL, LMO7, LOX, LOXL2, LPAR1, LPL, LRIG1, LRP1, LTBP4, LYNX1, MAN1C1, MAPT, MATN2, MCF2L, MFGE8, MGLL, MGP, MLF2,
MRTFA, MT2A, MYH14, MYL9, NCOA3, NDRG1, NDRG2, NGEF, NOTCH3, NPAS2, NPNT, NPPC, NPTX1, NR1D1, NR4A1, NRBP2, NRN1, NUPR1, OGN, OLFM1, P4HA2, PADI2, PALM, PAMR1, PCDHB16,
PCDHGA5, PDE2A, PDGFRA, PDPK1, PDZD2, PENK, PER1, PGF, PKN1, PLA2G7, PLEC, PLEKHA6, PLPP3, PLTP, PLXND1, PMEPA1, PMP22, POLR2D, PPL, PPP1R16B, PPP1R1B, PRG2, PRNP, PROM1, PTGDS,
PTGS2, PTP4A3, PTPRU, PXDN, RAB6B, RAP1GAP, RASD1, RASD2, RASGRP1, RASGRP2, REEP6, RETREG1, RGS16, RGS2, RGS4, RGS9, RORA, RRAGD, RTN4RL1, RYR1, S100G, SCARA3, SCN4B, SELENOP, SEMA3B,
SEMA7A, SERPINB8, SERPINE2, SERPINF1, SFRP1, SHC2, SLC16A3, SLC2A1, SLC40A1, SLIT3, SMIM29, SMOC1, SMPD3, SNED1, SOAT2, SOCS2, SORBS2, SORCS2, SORL1, SPOCK2, SPP1, SULF2, SYNGR1, SYNPO, SYTL2,
TAGLN, TESC, TGFB2, TGFBI, THBS1, THBS3, TIMP3, TINAGL1, TLE2, TMEM59L, TNC, TNFRSF12A, TNFRSF25, TNS1, TRANK1, TRIB3, TSPOAP1, TTYH1, TXNIP, VEGFA, VLDLR, VSIG2, VWF, WNT4

Gene set: RGS11
